Organism: Homo sapiens
Source: ChEA3 tissue library, skin
Content: genes co-expressed with the factor in samples of this tissue

Co-expressed genes (300):
RHOT2, ARHGAP39, INTS1, NDOR1, NEURL4, ATP13A1, CCAR2, INO80E, MYBBP1A, PPP1R16A, SMG5, MTA1, DHX34, SYMPK, ARFGAP1, ENTR1, DGKZ, PCNX3, TRMT1, PRKCSH, TELO2, RHPN1, SLC25A29, ZNF512B, ACIN1,
SF3A2, ANAPC2, NSMF, TNPO2, PPAN, DNAAF3, ATAD3B, CLUH, LRCH4, MAPK8IP3, RABL6, HDAC10, CLASRP, RTEL1, TAF1C, SIN3B, U2AF2, DCAF15, CAPN15, STARD3, NELFB, NCLN, PELP1, SRRT, FBXO41,
STK11IP, PTBP1, KLHL17, STRN4, E2F4, PRPF19, WDR5, REXO1, CHERP, PPP6R1, CPSF1, TRABD, TYK2, DHX37, HSF1, TAF6L, GALNT2, ZC3H18, GLI4, PTGES2, POLRMT, CEP131, LRFN4, GCN1, HGS,
UPF1, SLC25A22, CDC37, RP11-22B23.1, FBXL6, NOL6, WDR6, ATAD3A, PPAN-P2RY11, KHSRP, SNRNP70, FBXL19, TBL3, DDX54, RAVER1, NPHP4, TMEM259, USP21, FAAP100, SCAF1, MED24, ENGASE, ANKRD13B, FPGS, THOP1,
ZMYND19, EML3, TAOK2, XRCC3, FZR1, VARS1, SCRIB, TRAF7, KLC2, ZBTB45, SART1, PLXNB3, PHRF1, DENND4B, USP19, SGTA, KMT2B, ATXN7L3, TPRN, QSOX2, SENP3, TMEM94, KLF16, ZNF316, PPP1R12C,
CAD, DAZAP1, CTC-281F24.5, CARM1, DDX12P, ATXN2L, DDX11, OR51K1P, NACC1, CCDC78, FBF1, OGFR, LZTS2, MIGA2, TEPSIN, TOMM40, RANGAP1, USP20, NADK, SF1, TRIM28, LRRC45, MED12, POLD1, GRK6,
BOP1, LRWD1, BAHD1, ZNF598, NOC2L, GIT1, PAQR4, INPPL1, OBSL1, RECQL4, ELAC2, HIRA, PNKP, CNOT3, PPP5C, GGT7, SUPT5H, INTS15, PSMD3, PPP1R26, TRAF4, SMARCA4, BAG6, DUS3L, MTA2,
CACTIN, TRIM11, RALY, ZNF865, SLC45A3, LLGL1, SPINDOC, ZNF646, KATNB1, ZNF653, ARHGEF1, GTF2H4, XAB2, PYGO2, FAM27E3, WIZ, DTX3, PLCB3, CSNK1G2, HMGXB3, SH2B1, TRMT2A, CHTF18, PLCG1, SKIC2,
TMEM198, TRMT61A, WDR90, SLC75A1, KAT2A, VARS2, HCFC1, ZNF777, DHX38, AKAP8L, CDK16, PITPNM1, ZFYVE27, AKT2, TSSK6, LENG8, GOLGA2P7, PKD1P6, CDH24, SUGP2, PITPNM2, PRRC2A, ILF3, ZC3H3, ZNF687,
RP11-206L10.2, RNF126, ZNF205, TRAP1, ZNF692, DNAJC11, MED25, DYNC2I2, RRP7BP, INTS11, TICRR, TTLL12, MPRIP, MED22, CSK, GANAB, PPRC1, SMARCD1, RPS6KA4, CLEC18B, TCOF1, CASKIN2, AKT1S1, LIME1, ABCA2,
DUS1L, SLC4A2, CROCC, EPN1, RAI1, C20orf204, ABHD17AP1, ERF, UBA1, GIGYF1, SAFB, ARHGDIA, CIC, MOGS, LMNB2, BTBD2, CRTC2, IRAK1, AC012358.4, VPS4A, PDCD11, EDC4, PES1, STK11, WASH7P,
ZFP41, PLXNB1, NUP188, LRP5, CIZ1, RP4-740C4.5, RTEL1-TNFRSF6B, CHD4, MIB2, IL9RP3, PTPA, NOP9, ARHGAP33, GTPBP6, RELL2, ATP13A2, SF3B2, YKT6, DNM2, WDR18, PRR22, INTS3, MYO19, MRM1, AGRN

Transcription factor: SNAPC4 (small nuclear RNA activating complex polypeptide 4)
